AHR in Intestinal Cell Antimicrobial Barrier Maintenance
Homo sapiens, Enrichr library Elsevier Pathway Collection

Set type: genes taking part in a curated pathway
Resource: http://www.transgene.ru/disease-pathways/

Genes (19):
- AHR (aryl hydrocarbon receptor)
- BCL2 (BCL2 apoptosis regulator)
- BCL2L1 (BCL2 like 1)
- IL10RB (interleukin 10 receptor subunit beta)
- IL17A (interleukin 17A)
- IL22 (interleukin 22)
- IL22RA1 (interleukin 22 receptor subunit alpha 1)
- IL23R (interleukin 23 receptor)
- IL7R (interleukin 7 receptor)
- JAK1 (Janus kinase 1)
- KIT (KIT proto-oncogene, receptor tyrosine kinase)
- LCN2 (lipocalin 2)
- NOTCH1 (notch receptor 1)
- REG3G (regenerating family member 3 gamma)
- RORC (RAR related orphan receptor C)
- S100A8 (S100 calcium binding protein A8)
- S100A9 (S100 calcium binding protein A9)
- STAT3 (signal transducer and activator of transcription 3)
- TYK2 (tyrosine kinase 2)
